Organism: Homo sapiens
Source: Enrichr library Rummagene signatures
Set type: gene sets mined from supplementary tables of open-access papers
Resource: https://rummagene.com/

Labelled up (174):
ABCA3, ABCG4, ADAMTSL3, AGBL4, ALX4, AMBRA1, AMOT, ANK3, ANKS1B, APLN, ARHGAP22, ARHGAP29, ARHGEF28, ASS1, ASTN1, ATP2B4, BAALC, BEND5, BHLHE22, BMERB1, C8B, CACNA1C, CACNA2D3, CACNG4, CAMK2N1,
CAPN5, CAPRIN1, CCDC34, CD44, CD55, CD59, CDKL5, CDKN2A, CDKN2B, CEP126, CHN2, COL13A1, COL20A1, CRYBG3, CSTPP1, CYP7B1, CYS1, DBNL, DCLK1, DNAI4, DNER, DOCK11, EBI3, ENHO, ENOX1,
ETS1, FAM110D, FAM131B, FANK1, FBXO3, FGF1, FOXD1, FRMD3, FSIP1, GAD1, GADL1, GALNT16, GNAZ, GPHN, GPR4, GRID1, GRIK1, HCN4, IKZF2, IL17D, IL17RD, ISLR, ITIH4, KCNC1, KCNJ12,
KCNJ18, KIAA0319, KIAA0825, KIAA1217, KIAA1549, KIAA1549L, KIF16B, KIF9, KITLG, KLHL41, LHX2, LMO2, LRRC49, LRRK1, MANSC1, MAP3K7CL, MAP6, MARK1, MBD3L1, MDGA1, MICAL2, MSRB3, MTSS1, MTUS2, MYLK4,
MYO1E, MYO5A, MYO5C, NALCN, NFAM1, NGEF, NNMT, NPHP1, NR4A3, NT5E, ODAD2, OSM, PBX1, PCDH18, PDE7B, PGF, PIANP, PLCB1, PLCE1, PLEKHG5, PPP1R14C, PROC, PTPRO, RAB36, RABGAP1L,
REEP2, RFTN1, RGMA, RGS17, RIN1, RSPH1, RUNX1T1, SDK2, SDSL, SERTM1, SETBP1, SLC16A10, SLC16A14, SLC39A8, SLC4A8, SPAG1, SPATS1, SRSF8, STAC, SULF2, SYN2, SYNGR1, TAFA2, TANC1, TCEAL3,
TCEAL5, TCF7L1, TCP11L1, TEX36, TEX38, TGFBI, TLE1, TMEM200A, TNFRSF25, TNXA, TNXB, TPD52, TPPP3, TRIM7, TSPAN11, UNC13A, VSTM2L, WASF3, WNT2B, XKR4, ZBTB47, ZDHHC8, ZNF365, ZNRF2

Set: PMC6726650-41467 2019 11910 MOESM5 ESM.xlsx-up A673 Sh4 Vs A673 scr-Unnamed 7
Study: PMC6726650
